Gene list: Inh L5 PVALB LRIG3 - Brain
Species: Homo sapiens
Database: Enrichr library HuBMAP ASCTplusB augmented 2022
Set type: marker genes of a cell type
Resource: https://hubmapconsortium.github.io/ccf-asct-reporter/

Genes (103):
ACP6, AGO3, ARIH1, ATP6V0A2, BMPR1A, C2CD3, C9orf85, CC2D2A, CCDC90B, CDH6, CYB5R5, CYP20A1, DCLRE1C, DLG2, DNASE1, DOCK7, EFHC1, ERCC4, ETNPPL, EYA3, FAABTP, FER, GANC, GIGYF2, GJB6,
GK5, GOLM2, GON4L, GPC5, GTF2H2, GTF2IRD2, HOOK3, HYCC1, INPP5B, INTS6, KCTD18, KIN, LLPH, LPP, LRCH3, LRIG2, MAVS, ME2, METTL8, MITD1, MPHOSPH9, MTO1, NDUFV3, NFX1, NHLRC2,
NMNAT1, NOL9, NUDT6, PABIR3, PDE12, PLCE1, POLK, PPARA, RAD51D, RAD54L2, RBM28, RILPL2, RNASEH2B, RNF168, S100PBP, SBF2, SLC25A30, SLC35A3, SLC39A12, SMAD2, SPG11, SPPL2A, SRGAP1, SZT2, TAF8,
TCEANC2, TET2, THADA, THAP6, TMEM67, TOR1AIP2, TRPM7, TTC28, TYW5, UBXN2A, USP37, USP8, WDFY2, XPNPEP3, ZNF225, ZNF26, ZNF268, ZNF397, ZNF419, ZNF426, ZNF430, ZNF445, ZNF557, ZNF562, ZNF621,
ZNF70, ZNF766, ZNF791
